# EZH2 (enhancer of zeste 2 polycomb repressive complex 2 subunit) (part 2 of 9)

Organism: Homo sapiens
Source: GTRD 20.06
Method: at least one ChIP-seq meta-cluster of the factor in the promoter, -1000 to +100 bp from the transcription start site

Bound genes, continued:
RN7SL51P, OR10T2, MGAT4D, GLI3, HSPA1L, TTC14-DT, ENSG00000221891, CALML3, UTS2B, PDIK1L, LOC101928053, ZNRF3, SEMA3A, SULF1, TWF2-DT, GRASLND, RAD51AP2, AC016831.1, OR1X5P, TTLL3, SEPTIN1, GRK2, LRP4, ENSG00000280268, ENSG00000184012,
CCSAP, ARMC9, GPC6, ENSG00000261259, AL357673.2, ENSG00000280453, ENSG00000214161, G3BP1, DNMT3A, WDHD1, LINC02518, COLEC11, ENSG00000197258, ENSG00000182230, AC096736.1, ATP5PBP8, SPINK1, ENSG00000282890, LOXL4, LOC124904890, ENSG00000203855, HBZP1, SLC3A1, HELT, AC021351.1,
CALU, LINC01758, COL8A1, ENSG00000249981, ZNFX1, LOC100996660, ULK2, LINC00933, ENSG00000223509, SLC25A43, ENSG00000238018, TLCD2, OR2T4, PRDX2, THUMPD3, HYAL4, SNORA24B, UCK2, ENSG00000270488, SLC17A1, MYT1, MCRIP2P2, ARPIN-AP3S2, ENSG00000274740, MIR676,
RNF213, PHOX2B-AS1, LINC02798, ZMIZ1-AS1, MTMR4, AC022966.1, GINS2, ENSG00000227160, GDF10, KIFC3, FAM239C, HAND2, ZNF487, TRPC7, IGFL4, MRPL17, KDF1, NMT2, TOX2, ENSG00000259023, ENSG00000227799, ENSG00000265428, ENSG00000280037, PPP3CB-AS1, EREG,
TRAJ45, EEF1A2, CMTM7, ENSG00000274154, ENSG00000253395, RPEP2, CRELD1, AC126365.1, SLC16A10, C11orf58, MIR4323, LOC105372710, AC068790.3, IRF2, IGLVV-66, PARD6G-AS1, USP40, RPL9P17, HEPACAM, CD164L2, GCSIR, TRIM67, ENSG00000279459, SMC6, RANBP10,
NUCLEOLIN, MIR762HG, KIAA0087, AC134978.1, KRT16P6, RN7SL230P, PABPC1L2B, RNA5SP91, RPL7P10, BFSP1, ENSG00000276929, FOXA2, EFCAB10, MTR, DNAAF1, CA6, PIK3CB, ENSG00000133961, PPP1R9B, PSMA6P3, EPHB6, DHX57, DOK4, QSER1, AC139493.2,
REXO5, ITGA6, RNU7-121P, ENSG00000249332, ABCE1, AC016687.2, CORIN, LOC100419960, IL6R, RPS13P3, LMOD1, UGT2B15, AC139149.1, ENSG00000232173, ARSI, OGG1, TG, CEP55, GPR27, ARL14EP, IGKV2-4, PSMB3P2, LOC101060067, RNF13, LINC00629,
RNU6-627P, ZZEF1, CCT4, AP006333.2, BRCA2, MSANTD2-AS1, GP5, AC068944.1, ENSG00000226324, AC073342.2, STXBP5-AS1, FARS2-AS2, ANKRD62, ENSG00000225670, RNU6-1161P, ENSG00000186854, AC017071.1, C17orf67, OSBP, PTDSS1, ENSG00000234406, IGSF22, CABP7, ERG, RHOB,
AZGP1P2, PPP1R1A, AL162726.1, SKAP1-AS2, ENSG00000242292, PAQR4, RNU6-1084P, WDR59, OR7E85P, HYAL1, SERBP1, ENSG00000223458, ENSG00000261557, ENSG00000237174, ENSG00000230630, CDC42SE1, LINC02752, SERPINB6, C6orf136, BBOF1, B3GALT5-AS1, CAPN9-AS1, KIF18A, H2AC2P, UBQLN1-AS1,
OLA1, RNU2-12P, AC068594.1, CRB3, ATP6V0CP3, TMEM214, RPL29, NYAP1, ATG7, ENSG00000232725, CCDC144NL, RN7SL346P, MIR5681A, CTDSP1, TNR, PIGA, DTNBP1, HTR3C, DHX32, TRAPPC10, YTHDF2, LINC00504, TMEM192, MIR4661, GVINP1,
SNORD116-11, KIF13A, AC079612.2, BDH1, CHCHD6, DENND3-AS1, LRRC10B, KLHL27, IL17C, USP2-AS1, MFF, SLFN12L, ERI2, LINC02323, H3C6, PCDH11X, IRF8, CDH13-AS2, GIMAP6, GSK3B-DT, C18orf32, CEPT1, USP10, CT70, RNU6-92P,
EOGT, FOXH1, ENSG00000229931, ENSG00000236505, CDH4-AS1, ENSG00000278952, ZNF362, UHMK1, AL365436.2, SSUH2, AP003066.1, CYP2J2, MIR3688-2, ENSG00000280202, SLC6A4, IL10RB, CHMP3-AS1, ENSG00000264970, SRGAP2, ENSG00000249249, CHDH, MTCO1P48, VANGL2, NHSL1, AL606537.1,
B4GALNT1, PRKAA2, CEP83-DT, LRRC1, RNU6-259P, ST6GALNAC2P1, ENSG00000215221, DAD1, SCN2A, ENSG00000223635, ENSG00000280351, ENSG00000260068, HOOK2, ENSG00000237691, CNP, FSTL4, AP2A2, ENSG00000232121, WBP1, TMEM170B, LINC01600, TMEM98, ENSG00000283101, LIMD1, RIMKLA,
ENSG00000269179, RSPO4, TMTC1, ABITRAM, AHSA2P, SYT2, MT-TS1, TFEC, ENSG00000283339, PTPRU, ENSG00000227009, CMTM6, ATRAID, ENSG00000260828, ADRA2B, ENSG00000224426, TTC17, RN7SL585P, CRNKL1, HLTF-AS1, ENSG00000249378, EYA1, ENSG00000215399, PRKRA, ELOVL3,
BARX1-DT, ENSG00000267618, ENSG00000255236, SLC22A7, SHOX2, PPM1N, ZNF717, TRMT10A, CASC2, ENSG00000230323, OR10J1, OR7E47P, AC091814.1, C1orf56, DIS3L2P1, PCDHGA9, AC011389.2, PLEKHG2, ENSG00000268869, HTN3, CKLF, MYLK2, RNU6ATAC32P, DIABLO, ENSG00000231160,
RNU7-1, GADL1, GASK1B, AP001628.2, RN7SL172P, DDX21, UBE2Q1, RHOJ, H2AC8, GET4, GAS2L3, RNF186-AS1, AC040170.1, AC002386.1, SLC6A19, LINC02774, SGCG, ENSG00000224337, LOC100129434, TSHZ2, MRGPRX7P, ENSG00000237617, ENSG00000263312, ENSG00000250940, ST8SIA6,
RNU6-993P, ENSG00000260944, ENSG00000255819, ACTR1B, CT75, ENSG00000244273, SEPTIN9, LEMD2, ENSG00000232535, PPAT, PLIN5, MAGI2-AS3, HNRNPCL1, SYNE1, ENSG00000279455, AC091027.1, ABCA8, NKAPP1, THSD7A, RNU1-129P, OR2AT1P, KIF5C, TBCEL, RN7SL826P, HOXC5,
FNIP1, ENTPD2, MIR1231, ENSG00000230444, C11orf97, ZNF239, FAM229B, RAB11FIP2, AC004854.2, RPL22L1, ENSG00000201308, ENSG00000251291, SPECC1, ENSG00000254450, CCT8, RNU6-909P, LOC105372558, RNU6-751P, ENSG00000227248, ECRG4, ACMSD, LOC100287498, VAV2, MED24, ARL5AP3,
HLA-E, MUC17, MIR4692, MGST3, CFHR1, KRTAP10-6, ENSG00000250961, S1PR4, AANAT, AC015911.3, ENTPD1, SLC7A8, EOMES, RNU2-15P, ENSG00000219159, ENSG00000231351, AC093766.1, AC005779.2, TFAP2A, RBPJ, JHY, EZR-AS1, CMC1, NANP, NEFM,
IGLV3-19, PF4, ENSG00000269388, ENSG00000279396, YWHAQP9, SLC26A8, ENSG00000242602, MANCR, PABPC5-AS1, ENSG00000251418, ENSG00000249786, PDGFC, STARD3, POLR2B, ZNF436, LINC01829, ENSG00000234142, ENSG00000258539, EFCAB14-AS1, FAM20A, OR10R1P, MIR4265, APOH, IRF1, CROCC,
LRWD1, RNU6-851P, VPS33B-DT, STAMBPL1, SGPP1, F13A1, ENSG00000233117, AC068790.6, FADD, AC104211.3, FGF1, LCIIAR, FUT6, ATP6V1H, GGTA1, EIF5A2, SOX1-OT, ENSG00000250896, ENSG00000244157, TVP23B, ENSG00000275801, CEP68, ZCCHC2, THEM4, AC112503.1,
DYNC2H1, THBS2, H3P21, OTX2, LSM12, SSX20P, MTERF3, IZUMO4, HAT1, MTUS1, ENSG00000217862, MIR4472-1, EEF1A1P45, PMS1, CSPG5, ENSG00000213926, ZDHHC11B, CTNNA3, ENSG00000257444, RAP1GAP, UPP2-IT1, CRISP2, LRFN2, DIAPH1, TMPRSS4,
LOC105379230, FOXO3, RNA5SP487, IGHV3-62, ENSG00000188365, POLN, ENSG00000229625, LINC02815, SMAD5, TRDD3, DNM3, RAB5A, ENSG00000279139, EXOC2, ALG1L1P, ZNF836, NRL, MAB21L3, RN7SKP35, DARS1, OR1S1, ENSA, AC092068.1, LINC02090, ERCC5,
ENSG00000273297, TSEN2, ENSG00000237606, AL354861.2, AL358933.1, ENSG00000273049, RINL, SENCR, AL592071.1, KRT27, NCKAP5, ENSG00000178458, ADH1C, ENSG00000179277, GLI2, ENSG00000257844, SMCHD1, SLC45A2, SELENOM, ENSG00000171570, BRD4, EFNA1, LOC124900553, GM2A, CDKL3,
SYCP1, TMEM167A, ENSG00000251062, SRSF10, EEF1B2, FIZ1, MCM3AP, ENSG00000232528, TFG, THEM5, ENSG00000260650, ILF2, EIF2B5, UGT2B11, AC007218.1, PPP2R2D, ENSG00000249283, DNAI3, MGARP, ENSG00000224222, AL590644.1, RTP5, TUBB6, EXOSC3, LPIN2,
ANKHD1, ENSG00000253633, TNFRSF9, RAB33B, ANKRD9, UFC1, ZMYM1, RNU6-535P, ACAD11, LINC03051, ISG20L2, SLC25A10, L1CAM, UFM1, RNU6-1291P, AKR1B1, LINC01776, TSNAX-DT, MIR5087, ENSG00000282381, NFU1, CPEB4, DPH1, LDHA, ENSG00000159239,
FCN1, LCA5L, POLR2M, AL353658.2, FNDC10, AC104237.3, TMEM248P1, OTUD1, LZTS1-AS1, ENSG00000266149, AC013480.1, AHI1-DT, ENSG00000277981, NDST3, ICAM5, GRM4, AC092068.3, ENSG00000274702, VRK3, KDELR3, TUBG2, HLCS, CCDC185, LINC01574, TFCP2L1,
TEX2, LOC391798, CNOT7, LOC729732, RNU6-226P, ZFTRAF1, SPPL3, IL1RAPL2, ARHGAP44, PLAC9P1, SMR3A, AC006262.3, FAM107A, ENSG00000237514, TAFA5-AS1, ENSG00000232073, KLHL36, ENSG00000231188, ADGRE2, RHBDF1, TRIM64C, AMD1, LOC100421343, RAET1L, MTND4P25,
BTG4, SMARCA4, ST6GALNAC5, TARDBP, GPR37, TRIM59-IFT80, NMS, SPOPL, OR8B8, PTPRM, ENSG00000256557, ENSG00000283557, GRK4, SEC62, CRBN, SNORA73A, ENSG00000228695, DACT1, RNU6-804P, FAM167A-AS1, ENSG00000271714, GPR150, AARD, DLGAP4, PRKCH-AS1,
SFRP5, LOC124900457, FADS3, RN7SKP286, MIR4327, SEMA5A, EGLN2, ENSG00000254893, TMEM86A, ENSG00000254275, SERTAD2, ENSG00000256343, ENSG00000254894, APTX, EIF1, GUSB, ANXA2R-AS1, RNVU1-22, ENSG00000213461, LOC124900270, AC074254.1, ENSG00000233705, TREX2, LYVE1, SLC19A3,
MT-CO2, ENSG00000223539, KHDC4, CNOT8, ENSG00000202360, CARD8, MIR4252, RN7SL509P, REL-DT, APELA, ENSG00000251396, SSX7, GOLIM4, KRT18P35, LHPP, LINC02145, SLC22A11, CAMK4, CNIH1, TOX-DT, ENSG00000266905, DCDC1, KCNE3, ENSG00000274817, DACT2,
VTN, SLC24A3, AC011840.3, XRN1, CUEDC1, ENSG00000243276, ENSG00000224927, GOLGA8A, CPS1, CIITA, RNU7-35P, USH1G, AL450263.1, CD58, RNU7-172P, NEUROD1, HIST2H2AA4, RPS2P13, PAX2, MCPH1, TRAJ16, PAPPA2, RPL26P31, PPP1R3C, ENSG00000240281,
RNA5SP241, ENSG00000241143, DSCC1, PCED1A, TOE1, ALK, SDHAF3, HCN2, CPD, ANXA6, A1BG-AS1, SNORD20, MIR130A, ATXN7L2, TRAV13-1, ENSG00000267110, AC091946.2, MVP, LINC01973, ITGB1BP1, LOC101929130, PPP1R26, MIR3122, GNG13, PPFIA4,
ENSG00000229988, MAP3K7CL, DBN1, GATB, HMGB2, PIGK, BRD8, MIR203A, AC006967.2, GPC4, LINC00609, RPL13, ENSG00000230056, FGD6, RAMP2, EIF2AK3-AS1, LINC01090, CNTRL, OGFR, ENSG00000244167, NECAB1, GACAT3, ENSG00000271938, C2orf78, PRG2,
APH1A, AC004080.1, CUPIN1P, RBM41, ENSG00000228952, MSL3, LINC00896, AC025370.1, INSYN2A, FUNDC2, AC069185.1, ZNF395, AC068389.1, HAAO, CDK15, SPX, NIF3L1, TGFB2, AC012508.1, AC018742.1, ZNF704, SPRR2A, ARMC7, ENSG00000234085, LOC100422640,
MRPL28, JAG2, HMX1, GTF3C3, KATNA1, MLPH, TOMM70, ARSB, AC011495.3, RPL7AP40, PROSER2, C8orf48, RHOU, ENSG00000256725, AL844908.1, PRMT5-DT, ADAMTS2, ENSG00000237655, AC009498.1, RBBP8, COG1, ENSG00000276680, AC010967.2, LRIG2, ENSG00000256591,
AC010132.1, UTS2R, FAM99A, TMEM18-DT, TMEM150B, DDERMMAL, DNASE2B, RNU6-377P, TSGA10, POLM, EXOC8, PLAC9, SH2D2A, MTMR9, ORC4, LIAT1, CMTM4, FHL3, PCBP1-AS1, AMFR, GATA4, SAMD8, VPS13B-DT, MIR4632, CYP51A1-AS1,
ILK, ENSG00000283495, BBS5, TUBGCP5, GNRHR2, C1orf50, AMER2, RPTN, MAP9, TOMM20, FGF10-AS1, ZDHHC8BP, MACROH2A1, LINC02991, ENSG00000232212, AC012574.1, LOC286083, AC005225.2, EVA1A-AS, SNORA14B, NSD2, SACK1H, ENSG00000260403, PPP2R5A, BLCAP,
ENSG00000223869, ENSG00000183674, TH, ADGRF4, IL9, PGP, TMBIM4, AC093904.4, TRIM45, CIMAP1B, ENSG00000279259, ZBTB14, TRBVB, POM121L2, ENSG00000261559, N4BP3, GKN2, SGCZ, AC023794.5, ENSG00000250910, CYP2A13, AL449266.1, ENSG00000230067, ANKRD11-AS2, ADTRP,
RRP36, SLC4A1APP2, PGLYRP1, GRK3-AS1, ENSG00000241305, LEUTX, GSTA12P, C1GALT1, MAVS, TRPM2, PDGFRB, OTULIN, ENSG00000250698, GET3, MIR3130-1, AC080078.1, ENSG00000270549, HOXA5, LINC01036, ZNF331, CCDC68, AC002368.1, ZDHHC22, TRIM51JP, AC009495.3,
IGF2BP3, RLBP1, ENSG00000272356, RHBDF2, H1-5, STRN4, ADISSP, GAREM1, TMCC2, ENSG00000250343, SLITRK2, ENSG00000235705, PIK3R6, CEP43, S100A7, ZNF385A, SIX3-AS1, CYP2T1P, ZBTB47, UBE2D3, PSMF1, FAM169BP, LARP6, CLPTM1L, ENSG00000283321,
CEBPA-DT, RN7SL480P, CCDC138, LOC100507384, USE1, NALT1, HOXB8, DMRT1, ALX1, PRPF40B, RNU6-1312P, RNF183, ENSG00000226191, MYRF, SNRPB2, KCNH5, MIR1268B, TFAP2D, ACAP1, HOXC-AS1, AL157832.2, CDRT15P3, RNY3, RPL4P5, FAM90A24,
SPINT1-AS1, ZNF385B, SLC4A11, ENSG00000215720, ARHGEF10L, RNU6-774P, LDLRAD4, SYNE4, ENSG00000255669, FAM95C, AC135388.1, SFT2D2, PLEKHG3, HEPACAM2, AL355297.2, MIR4432HG, MLH1, DR1, C5orf34, PRSS27, MARCHF7, DPY19L2, RCC2-AS1, AL049829.2, NUDT11,
LOC100287792, CEACAM20, HOXC8, KDM4A, NOL8, CYB5R2, RNU1-68P, AC076968.1, SRSF8, CRK, CALML5, RAC3, ETV5-AS1, LRRC27, ZNF723, ENSG00000275198, ENSG00000258197, ENSG00000214288, CMYA5, TXNRD3NB-1, AC087071.2, ENSG00000267426, ENSG00000283233, GSTA9P, AC133961.1,
AC083843.2, OR7E29P, DIPK1A, PPP1R3B, ENSG00000279694, CACNA1A, C9orf152, MARCO, RNU1-101P, KMT5A, CACNA1S, IQSEC3P2, ENSG00000204060, NAPSB, ENSG00000213452, ENSG00000233858, CPB2, AC105389.1, ENSG00000228536, ENSG00000274121, BEAN1, RAI1, ENSG00000255550, NXT1, ENSG00000181101,
CD163, LOC780529, ENSG00000243016, RAMP3, UBC, DENND6B, TCEAL7, PILRB, HSD17B3-AS1, PIP4K2A, WIPF1-AS1, ENSG00000215105, PPP6R3, ENSG00000255085, CYP2C56P, USP19, ECE1, GPC2, ARHGEF33, LMBR1L, ZNF853, ENSG00000279227, THADA, SPP2, MAL2,
AL356441.1, LOC105373223, ENSG00000225712, AL354892.1, TSLIG2, CACNB4, LRP1, AC012508.2, RNU2-21P, RPS3AP34, ENSG00000273961, RPL7P33, ENSG00000232230, P3H3, TTC39C, SLC24A1, AL499627.2, CHTF8, MIR4483, CNIH3, IFIH1, ALMS1, ENSG00000249579, EPHA5-AS1, PDE1A,
ENSG00000260584, EMILIN2, ENSG00000221990, KRTAP4-6, ENSG00000236375, GALNT18, TSKU-AS1, GDF6, KIF15, MTCO1P42, NIN, PDZD9, AL359081.1, KCTD8, DPP4, PIK3R5, DLGAP2-AS1, CCDC188, AC008067.1, ASCC3, LRRC49, SNX12, ENSG00000258666, PARS2, ENSG00000267395,
KEAP1, WIPF3, SFXN3, RNU5F-8P, CHST11, GPR78, SPSB3, ENSG00000241636, ENSG00000250761, LINC02471, ADAM12, ENSG00000261884, AC004771.4, DZANK1, ENSG00000234562, F11, ETFA, FOXD2, ARL4D, LOC124903667, SNAI2, MYBPC2, ZNF670, SIGLEC15, DYRK4,
AC011481.1, FNDC4, KRT42P, CDKN1B, RNF135, IGHVIII-5-2, LRRC20, MRPS21, TRA2B, STARD10, NXPH4, NID2, AL592148.3, ENSG00000256948, LINC00240, HK2, TUBA1A, LOC124906147, RMC1, AL611929.1, HPCAL4, AC007879.2, HSPA12B, ARPP21-AS1, AC097716.1,
AC007405.3, TSC22D1-AS1, ART3, ENSG00000267019, AC108058.1, RN7SKP52, FRMD5, ENSG00000270412, AOC1, ENSG00000227775, CEP170, OR8X1P, ENSG00000261645, FAM215A, NAA20, LINC01851, TCEAL9P1, SRD5A3, AC009269.5, AC012501.2, MINCR, FBXO30, AC233702.5, MIR34AHG, MYLK,
EOLA1-DT, RNU6-412P, ST8SIA2, ENSG00000251011, FAM13A, GPBP1L1, IGHV3-30, CLIC3, TRBV6-8, TLE4, AC233992.3, ENSG00000281205, ATP2B1, FBXL15, ENSG00000280836, FAM162B, MIR7152, PTPRF, EGLN3, RBM11, SLC50A1, C4BPB, ZNF532, MAPK15, KLF2,
PAXBP1-AS1, WHRN, CD40, CRLF1, ENSG00000283430, AC084036.1, DNAJB6P1, AF131215.4, RNA5SP283, ENSG00000233751, ADCYAP1, HTR2A, DDHD1-DT, AGO1, ENSG00000229228, RPS8P6, PPIAP27, PSTPIP1, KCNS3, PLEKHG6, ZNF69, ENSG00000250979, RNFT2, HGH1, LOC105376060,
AKT3, AC097713.1, COCH, LINC01911, CLCN3, HLA-DOA, CMTR1, FNBP1L, DSC3, OR2Z1, LIX1L-AS1, LINC01012, ARID5A, LINC00207, SELENOW, RUFY3, ZNF318, PIK3C3, TMEM255B, ENSG00000243025, COX16, ENSG00000259333, MIR6747, ZNF780A, IL1B,
STEAP4, LARS2, SRFBP1, ENSG00000241990, ENSG00000280129, ZBTB39, CALM1, SNAP29, RNU6-1226P, LINC03140, SLC19A2, PLA1A, ZBTB35, CTPS2, INPP4A, OBSL1, LINC01746, ANXA1, ENSG00000226098, HRNR, AC099794.1, MAPKBP1, MAOA, ENSG00000226570, FAM234B,
AC106795.2, LOC101929657, GJA3, RN7SL666P, MCOLN1, PPP2R3B, PTF1A, SLC2A13P1, ENSG00000279660, CDV3, MIR1913, EMSY-DT, KIF20B, LOC124904048, RNF208, LINC01260, OR5H14, AC023511.1, TRBJ2-3, TNF, LOC124904880, DMRTA1, Z99774.1, ADRB3, MPRIP,
RPL13AP12, SRRM4-AS1, LOC124900533, ERO1A, NADK2-AS1, MAGOH, CXorf38, ENSG00000223428, AC021188.1, AL603840.1, IQSEC1, SOX2-OT, ALDH1L1-AS2, KLF9, RNF122, LBX1, TMEM183AP5, LINC01020, AC009166.1, ENSG00000243300, TSPAN13, TBC1D8, DYRK3, ENSG00000218027, AC020558.1,
ZNF84, ENSG00000247844, ENSG00000278887, ENSG00000230807, PREP, SYCN, UNC5CL, TBC1D3P5, SKOR2, ERICH1, ENSG00000227589, FAM111A-DT, U2SURP, AL161669.3, JAKMIP1-DT, ENSG00000280127, ENSG00000266441, DMRTC2, AL513324.1, TENT5B, BICRA-AS2, CLYBL-AS2, LYSMD1, ENSG00000240790, PTTG1P2,
MIR558, ENSG00000235151, MGA, CTNNBIP1, MYL3, FBXO34, PAFAH1B3, ENSG00000242703, ENSG00000269761, LINC01583, CRTAP, PGPEP1L, AC127522.1, MUC6, GNB1L, GALK2, ENSG00000280410, MIR1286, SYNDIG1L, IGF2-AS, NCEH1, ENSG00000223562, CARS1, LINC02466, WASL-DT,
NEDD4, CSTF2, GATM, ENSG00000214465, CMKLR2, ENSG00000223749, TARS1, RPS16, SCML1, MOXD2P, ENSG00000249051, HOXB-AS4, MTCO3P27, PRMT5, GGNBP2, DHX16, TMCC1, ENSG00000213962, AC069148.1, ENSG00000228174, TTC39A-AS1, CLEC4F, DCTN5, LOC283683, ZFP64,
SERP1, RNA5SP432, TXK, GPR139, GNG7, PDLIM3, ALKBH2, FER1L4, OR2AT2P, Z93241.1, GJD4, POU4F2, SLC25A16, SCARNA20, MISP, CPVL, HNRNPA1P57, HIVEP2, NEMP1, ENSG00000280187, AC027277.2, AL390816.1, ENSG00000214796, LINC02160, OR1P1,
ENSG00000205622, BAZ1B, AC009812.1, VIPR1, PPP1R37, QTMAN, FDX2, LINC00485, TBC1D31, MARK2P5, FBN1-DT, CHST6, CAMTA1, AC092422.1, ENSG00000270313, GALNTL6, ENSG00000251591, ATP1B3, SS18L1, NEURL1B, ENSG00000272297, LOC101928450, BCL9, ABHD5, ACOX2,
ANO7, LINC02050, AC021534.1, ENSG00000279076, TIGD4, AC099788.1, LINC02945, NF1, CPA2, TCF3, CRYGA, ENSG00000248118, PI15, CERS6-AS1, AC136628.4, BHLHA15, C3orf38, ENSG00000279237, PPP4R2P3, TMEM45A, LINC03016, STRA6, LOC124904813, ATP2A3, ENSG00000236281,
RN7SL306P, RNA5SP334, AC100791.2, MYO15A, SLC22A6, ENSG00000260493, SMIM7, ALMS1P1, ENSG00000256969, LINC01956, PROC, LINC01664, IFTAP, RPL26L1-AS1, ENSG00000251999, AP1S1, C18orf15, B3GALNT1, CPLX2, RPF1, IGF1R, AP001972.2, OXCT1, HTR7, WNT2B,
AC035139.1, PCDHB17P, SLC4A1, AC024267.6, AC016252.1, BHLHE40-AS1, SLC6A1, LOC107985579, ENSG00000236246, AC107081.2, MARCHF11-AS1, GRIN2B, POLR3K, ENSG00000214289, ENSG00000255595, ENSG00000249116, ENSG00000249353, ABRACL, SI, TRIM35, FHAD1-AS1, PSMB8-AS1, SNU13, LYNX1, FOXK2,
CMTM2, NTF4, SNORD114-19, CBX3P2, SLC25A11, ALKBH5, FASTKD1, ISG15, ABCC4, USP17L24, DLG3-AS1, ENSG00000276972, LOC390251, LINC01317, ENSG00000250972, MIR7158, OR6B2, MIRLET7I, ENSG00000267895, SNTB1-AS2, SERHL2, ENSG00000174403, FZD5, HSPA12A, MS4A14,
LOC124903615, RPL6P14, MOXD1, CEBPG, MBP, TM9SF2, ENSG00000254037, ENSG00000257126, AL035409.1, PITPNM1, NAMPT-AS1, ENSG00000219491, MAP3K12, POLR3D, CTPS1, SIX6, ZFP36, FHIP1A, CDKL5, ELMO1, ITPR1-DT, PPIAP67, LOC102546299, NPM1P40, PTN,
SLC11A2, HSD3B1, ENSG00000248127, MSC, GVQW3, IL12RB1, MYADM, ZER1, SLC8A1, LOC107985028, RTL9, LVRN, H2AC21, ENSG00000235082, PAK6-AS1, UGT8, BACE1, AC025174.1, FRMD6, ENSG00000281133, SLC23A2, OTOR, AL050404.1, CRYL1, AC114271.1,
MTMR7, ENSG00000259348, RAB3IL1, RAD21L1, ENSG00000271707, OR7E129P, ENSG00000232783, SSPOP, DEGS1, RAP2B, ZNF337-AS1, TRIM22, MTND4P15, ENSG00000239238, PIGP, HM13, NKX2-3, ENSG00000248209, C11orf87, ENSG00000233313, RCAN1, RNU6-107P, NGF-AS1, ENSG00000267986, XRCC5,
RPL24P5, ENSG00000223605, IFNL4, NKX6-1, TBCA, PGPEP1, MAP1LC3B, ARHGAP4, EIF3J, AC242988.1, ENSG00000226790, PYDC1, CRYZL1, AC100861.2, RN7SL838P, GPR107, HCN3, PCDH20, GPR79P, MIR8053, FMC1, LOC102723324, GPR158-AS1, KCNJ5, BRD9P2,
MBLAC2, MIF4GD, UBQLN3, PER2, NPLOC4, KCNB1, CD207, ARHGEF40, PKIB, MAGI3, ENSG00000264813, ENSG00000233483, LOC105375341, KLC3, BNIP5, KCNH1, DUSP10, NFATC2, LINC00908, CBLB, GTF3C2-AS2, LOC100507336, TRIM37, LINC01547, MIR1290,
PLCD1, FGF9, H2BC7, TNFRSF1A, KCNMA1, KAT5, MICOS13, TRIM65, ENSG00000280412, TACC3, ENSG00000234122, ENSG00000237864, OR2AQ1P, ENSG00000276507, ENSG00000168852, ENSG00000259580, RNU6-754P, IFT43, C3orf18, IFT25, GORASP1, KCNK10, ENSG00000237436, ENSG00000249898, LAMC2,
NOVA1, WFDC1, CSN1S2AP, ENSG00000258615, ENSG00000255441, CA4, TCF25, TACR1-AS1, MIR125B1, LOC105374645, SEPTIN8, FNDC5, GSTCD, HSPE1-MOB4, FAM171A1, AC008277.1, LRRD1, NUP37, AL139124.1, DDX18P2, CFB, GAL3ST1, SHB, ABHD4, PDZD7,
PGM5, ENSG00000237419, GMPPB, FAM110C, NRXN2-AS1, ANKRD19P, ENSG00000230157, ENSG00000226644, MRPL44, PLEKHG1, AC092667.1, MIR297, LOC124900372, ENSG00000237517, POLR3A, ENSG00000282527, FETUB, SNHG28, LINC00261, LEP, APOLTP, ATP5PDP1, MIR4519, CCZ1B, LINC01993,
MIR1228, RNA5SP528, GSX1, TDRD9, KRTAP5-5, TM7SF2, FBXO24, ENSG00000268784, MCM9, FLJ38576, CEP63, ENSG00000278954, FZD4, LOC105375358, FRMPD2, OR4D8P, TRBV7-2, LOC105371899, ENSG00000231304, ENSG00000271543, PPM1A, AC024619.1, ARMC3, PCGF2, NAA38,
RORA-AS1, AC114730.1, OR5B3, TNNT2, RGS5, MIR6504, GIMAP2, LOC100421985, LOC100422398, LINC00327, ENSG00000230913, CIART, PITX1-AS1, MON2, SLC22A5, ZBTB12, HDAC5, AC009446.1, AL390195.1, AC092436.3, FXR2, FAM163A, CITED2, TRIB2, SLC12A7,
ENSG00000226419, RICTOR, FLNB, NPPC, SASH1, KIAA0753, RCBTB1, MGAT4A, LOC100130587, KLK7, AP001271.1, A2M-AS1, GRID1-AS2, COL24A1, TFRC, TBC1D21, OR56A3, FLVCR2-AS1, ENSG00000244039, RSPH14, EZH2, AC002094.4, PDCD1, IGHV6-1, ENSG00000263293,
TRIL, CACNG8, DEFB128, S100A16, AC239804.1, GCG, TMSB10, DGUOK-AS1, KRT18P55, ENSG00000228670, DYNAP, CCDC186, AC079352.1, DUSP26, USP2, CS, TRIM9, FLI1, PHOSPHO1, AL137026.1, ENSG00000261437, ANKUB1, ECT2, ENSG00000279576, RPS10P20,
MIR345, KIR3DX1, NIPAL2, ENSG00000257683, PAX7, ENSG00000270980, ZNF37BP, MASTL, ENSG00000275038, FCRLB, MTNR1A, NGFR, NEFHP2, ENSG00000262000, TRAJ53, RNU7-38P, SLC30A4, TSPAN32, ENSG00000251209, RN7SL431P, AC026583.1, HIGD1AP8, NEDD4L, AC104831.1, CXCL14,
SCAND3-AS1, ENSG00000227725, BCL6, ENSG00000231468, SEPTIN10, PRSS12, FAM240C, RNU6-106P, ENSG00000228076, LOC105375556, ENSG00000239706, PRKAB2, ENSG00000196395, ZNF8-DT, ENSG00000235847, ANXA2R, PCDHGA2, KRAS, WDR82, LINC02436, HES6, TXNIP, ENSG00000246095, ATP6V1G2, UCHL5,
ENSG00000250169, ENSG00000280139, AC109309.1, MIR548F2, ENSG00000276609, ENSG00000253940, DRAM2, SIGLEC1, TNFAIP3, RPL34, CEP41, SEZ6L2, ENSG00000250147, ID3, TMEM147, SDC1, LSM2, DDC, PARP10, GPATCH11, RTN2, GRWD1, ENSG00000233255, ENSG00000257839, TRMT9B,
LNPEP, DEPDC7, KRT18P26, CEACAM6, ELFN1-AS1, SOWAHD, RELN, RNU6-137P, PCED1B, ENSG00000228825, P2RY13, CSMD3, COL9A3, RHOBTB2, AC012038.1, AC107398.2, ADCY7, CCR8, ENSG00000241810, ENSG00000241767, CADM3, OC90, LOC105369187, LILRB2, ENSG00000269181,
LOC105376350, NEPRO-AS1, AL133279.3, LINC01091, RN7SL491P, LINC00954, RPS6P24, ENSG00000251670, TFF1, EFNB1, FBLIM1, CAPZB, METTL5, DISP3, TSHB, ZRANB2-DT, ERGIC3, COMMD10, LOC105373440, GKAP1, CCNJ, MEF2C, NSFL1C, ST6GALNAC1, AC040904.1,
HOXA10-HOXA9, LINC01739, RPL36AP21, KALRN, ENSG00000221961, SLC16A11, CMARR, PRRC2A, AC109462.2, SNORD11, AL136964.1, CHRNA2, WFDC6, MAD2L1, VDR, KRTAP12-4, POLR1F, RPL35, ENSG00000224187, MTARC2, ENSG00000272078, AL356753.1, TMEM237, ZNF175, CPE,
RITA1, ALG6, AC117945.1, ENSG00000224367, SLC27A3, PJVK, DNAH17, RPL21P130, MIR5698, VWA5B2, AC004052.1, AC242426.3, ENSG00000249721, AC092546.1, REELD1, ENSG00000239828, G3BP2, FOLR3P1, ENSG00000224465, ENSG00000227195, CYP2E1, ELANE, ENSG00000257078, C2CD2, SRSF12,
ENSG00000214821, FOXC1, QTRT1, STARD13, ENSG00000248574, TATDN3, RNA5SP243, NKD1, MIR655, RPL19P14, RNA5SP207, SLC38A4-AS1, PPP1R16B, PSMG1, MUS81, ANAPC1, ENSG00000250344, URAD, ENSG00000260923, SVOPL, STAT4-AS1, SRI, ENSG00000228426, FIRRE, AC087276.2,
CEBPB-AS1, COMMD9, AL353747.2, ARC, KRT18P63, TBC1D15, THEM6, RNA5SP72, HDAC3, ZNF410, MED6, TPSD1, ASPH, STX18-AS1, WDR36, FAM238A, GOLGA6A, CAPRIN2, MINPP1, AL121829.2, SLC30A10, LOC107984010, GSC2, SLC12A9, TNS2-AS1,
CD72, AC010181.2, PDGFA-DT, NEB, ENSG00000249819, RRAGD, IPO5, FSTL5, LOC124906143, RNA5SP153, KIF21B, CRIP2, ENSG00000277199, ENSG00000233105, RAB30-DT, SIX4, BLVRB, ZNF215, KCTD7, LGALS12, ENSG00000228750, HYOU1, TBX3, ENSG00000279339, TLN2,
OTOS, GTF3C2, LIMCH1, AC008764.5, CPA3, LINC00533, CWH43, MIR4254, RUFY2, SH3GL3, ENSG00000213721, AC083906.3, ENSG00000261348, PDE2A-AS1, PHACTR1, MTND2P30, ENSG00000159712, ENSG00000279613, FAM169A, CHD4, CTSZ, BICRAL, RPS7P7, LHX2-AS1, LINC02135,
STK33, PLTP, FERRY3, DLGAP3, ENSG00000228601, OR4K1, ENSG00000227718, ENSG00000277718, LINC02947, ENSG00000187999, ENSG00000230450, AC016405.2, PIK3R1, PDZD8, FABP3, ENSG00000239899, ADAMTSL2, NEUROD6, RN7SL12P, ENSG00000245768, CPSF4L, AL512625.2, DMRT3, INAFM1, AQP2,
NALF2, IL31RA, LRRC4C, STK11IP, SPATA22, PDE3B, ENSG00000260081, RTN4RL1-AS1, SLC39A1, MIR1258, AKR1B1P1, KCNAB1-AS2, NEURL1, GLP2R, MMP19, CSF3R, FER1L6-AS2, VPS51P14, PIGZ, CCDC107, ZNF732, SUCLG2, EFNA4-EFNA3, AL390778.2, AL442638.1,
KDR, TAS2R6P, OLFML3, TRAPPC13, UACA, AP001269.4, SUGCT, LOC105369147, CACNB3, EYA2, OR9Q1, PRKCA, ENSG00000253105, CDKN2B, MIR2355, ADAM5, ENSG00000272789, ENSG00000264070, AC005342.2, ENSG00000253126, LINC01250, NDEL1, ARHGAP6, LOC105370777, ENSG00000259784,
AC004160.1, ENSG00000228158, H4C2, AC073842.1, IL23A, EGLN1, SPHKAP, STAT3, DCUN1D1, AL121894.2, ADCYAP1R1, STEAP3, ENSG00000259560, CCDC3, PPP2R1B, ADGRE3, ERLEC1, PPFIA2, CLDND1, ENSG00000267046, MIR4666A, LINC01569, OARD1, TEKT3, PPIP5K2,
DZIP1L, OAF, MT-ATP8, ENSG00000226755, RPL21P17, ERC1, ENSG00000270982, FEZF2, AC087354.1, LINC01985, AXIN2, NSUN7, MIR599, SAMD4A, TBX4, COL4A2-AS2, HOXA6, DAXX, TMEM232, PTCHD1, PBX1-AS1, PTGDS, RNA5SP154, SYTL2, CHRAC1,
PWWP2B, TMEM123-DT, ENSG00000228236, TEK, PPP1R12C, HS3ST3A1, ENSG00000232994, GAS6-DT, FAM110D, SCARA5, PGRMC1, ENSG00000254010, AL008638.1, TMPRSS11GP, UBE2V1P4, RN7SKP160, CLRN2, CINP, ELOA-AS1, RNA5SP65, ARHGEF15, AL589986.1, TRIM46, ZSWIM2, ZNRF1,
ENSG00000256769, MRO, AL354949.1, RN7SL155P, TTC34, ADM2, CNN1, LINC00964, PTAR1, LINC02361, DEFB104A, ENSG00000277469, ENSG00000262120, RP1L1, ENSG00000271618, SCN1A, C1QC, BATF, WDR11-DT, SNORA18, LOC107986163, ZNF518B, CNTNAP3C, RN7SKP132, MICOS10,
AC005013.1, RNA5SP535, ENSG00000231335, ENSG00000227141, SPSB4, ENSG00000276763, NECAB3, ENSG00000226443, YARS1, LINC02961, CSMD2, CSRNP3, PPM1G, ENSG00000250385, RNU6-409P, MRPS30, FOXD1, FAM157A, PDIA2, ENSG00000263963, ATPAF1, AC010320.3, ENSG00000271600, IFNG-AS1, TEX44,
AC023115.1, AAGAB, RNF144A, COX4I2, NR2F1-AS1, AC006487.2, LRSAM1, ENSG00000279174, SCYL1, INHBA, NWD2, TM2D3, CSPG4, LOC101929536, ACAD10, FAHD1, PGBD1, TGILR, MALRD1, KPTN, TPST2, ENSG00000260148, KCNJ9, RRM2, NTPCR,
ENSG00000230695, OR9K1P, KCNA2, CDRT15L2, TRAM1L1, RNU6-136P, LRRN1, AC083880.1, SLC35D3, RNF144B, MIR4526, GFRA4, CHRM3-AS2, ENSG00000258647, ENSG00000279704, RAD51AP1, VARS1, S1PR3, SNORA63E, INSM1, SPATA18, RAB6B, VMA22, CCDC117, MIR4488,
PTGER1, C6orf120, ACSF2, JMJD8, ENSG00000124097, MCHR1, ZNF264, ENSG00000273341, IPCEF1, ENSG00000244479, AL136090.1, WLS, CCNI, PALLD, MIR3182, LOC105377155, ALOXE3, PSMA1, INAFM2, GNA15, ENSG00000227817, ENSG00000250140, ADAMTSL1, BEND7, NR5A2,
UBXN4, ATXN2-AS, CFAP20DC-AS1, ENSG00000277599, TRAJ12, ENSG00000280850, PNPLA8, AC007563.2, ZCWPW2, ENSG00000258582, CHCHD5, STYXL2, KCTD17, ZBTB25, PDCD11, BLK, NKX3-1, NCOA5, SMYD3-AS1, CEP76, RN7SKP57, ADAMTS3, SLC22A23, ENSG00000234770, TIMMDC1,
MYCL-AS1, CAMSAP2, NUFIP1, CAV1, CFAP90, PPM1M, SLC35A1, LMF1, ENSG00000257135, CDKN2AIP, CREB1, PLD2, ENSG00000240216, SLCO2A1, ENSG00000279749, LERFS, GFRA2, ENSG00000271109, ADAM7, WDR12, KLF17P2, FAT1, CSRP2, AC017006.1, UBE2Q2P13,
DYDC1, PSMD4, ENSG00000240804, ENSG00000229550, TMPRSS11F, RPL10A, RNU6-1006P, SPTBN4, SOS2, THPO, RPL9P28, RIN3, RPS12P6, AL049794.2, PHC3, WDCP, RALGPS1, GPR148, AC092903.2, GUCD1, GTF2E2, FBXL7, ENSG00000248134, TMEM196, BBS2,
AC106791.2, AL583839.1, STARD13-AS, EDEM1, ENSG00000258120, RNU6-215P, ENSG00000253801, AC026765.2, ENSG00000229036, KBTBD4, SAP30, CLDN6, PSD2-AS1, MIR4418, ENSG00000258963, SLC60A1, ENSG00000261804, ENSG00000283234, LINC00339, ZBTB16, PRXL2B, AC005486.1, AGAP3, NFKBIZ, RPL32P23,
RNA5SP141, LNCTAM34A, MRPL20-AS1, ECPAS, AC084116.2, ENSG00000227180, PORCN, AL049796.1, LINC02068, ERICH6, NAV2-AS4, SNX2, BCAS2, AC069120.1, HCN1, ENSG00000280161, AC114550.2, MT-RNR1, MCAM, TRMT112P5, RYR3, CBX8, LOC124904582, SLC30A6P1, ENSG00000241651
